TG(16:0/18:0/20:4(8Z,11Z,14Z,17Z))
Homo sapiens, Harmonizome dataset HMDB Metabolites of Enzymes

Link: http://www.hmdb.ca/metabolites/HMDB43936
Set type: metabolite
Association: protein-metabolite associations by manual literature curation
Measurement: association by literature curation

Genes (34):
PNLIP, CPT2, P4HB, SLC27A1, CD36, CPT1A, APOA5, APOA4, LIPE, LIPF, MOGAT1, DGAT2, MOGAT3, PNLIPRP2, PNPLA4, MTTP, LIPC, CEL, APOE, LIPA, APOC3, CES1, MGLL, PNLIPRP1, PNPLA3,
APOA1, CETP, PLB1, CPT1B, DGAT1, LIPG, LPL, APOB, MOGAT2
